microRNA set: response to muscle activity (GO:0014850)
Species: Mus musculus
Database: miEAA, GO Annotations indirect mature

microRNAs (30):
mmu-miR-199a-5p, mmu-miR-882, mmu-miR-210-3p, mmu-miR-101b-3p, mmu-miR-17-3p, mmu-miR-223-3p, mmu-miR-883b-5p, mmu-miR-106a-5p, mmu-miR-324-3p, mmu-miR-466o-3p, mmu-miR-3473a, mmu-miR-20b-5p, mmu-miR-101a-3p, mmu-miR-425-5p, mmu-miR-696, mmu-miR-185-5p, mmu-miR-150-5p, mmu-miR-363-5p, mmu-miR-17-5p, mmu-miR-30e-5p, mmu-miR-335-3p, mmu-miR-31-5p, mmu-miR-466f-3p, mmu-miR-107-3p, mmu-miR-1943-5p,
mmu-miR-129-5p, mmu-miR-466m-3p, mmu-miR-144-3p, mmu-miR-5101, mmu-miR-335-5p
